Organism: Homo sapiens
Source: Gene Ontology annotations
Aspect: biological process
Evidence codes: IMP mutant phenotype

Genes annotated directly (1):
- HDAC6 (histone deacetylase 6): involved in, IMP PMID:18606987

Further genes annotated to more specific terms (5):
FYN, HP, MPV17L, MT3, STAT3

GO term: negative regulation of hydrogen peroxide metabolic process
Any process that decreases the frequency, rate or extent of the chemical reactions and pathways involving hydrogen peroxide.
Identifier: GO:0010727
Synonyms: negative regulation of hydrogen peroxide metabolism
Parent terms: is a regulation of hydrogen peroxide metabolic process; is a negative regulation of reactive oxygen species metabolic process
Regulates: negatively regulates hydrogen peroxide metabolic process
Child terms with annotated genes: negative regulation of hydrogen peroxide biosynthetic process (3); negative regulation of hydrogen peroxide catabolic process (2)
